Organism: Pseudomonas aeruginosa PAO1
Source: Gene Ontology annotations
Aspect: molecular function
Evidence codes: IBA biological aspect of ancestor; IEA electronic annotation

Genes annotated directly (1):
- metG: enables, IEA; IBA

GO term: methionine-tRNA ligase activity
Catalysis of the reaction: ATP + L-methionine + tRNA(Met) = AMP + diphosphate + L-methionyl-tRNA(Met).
Identifier: GO:0004825
Synonyms: methionyl-tRNA synthetase activity
Parent terms: is a aminoacyl-tRNA ligase activity
